Organism: Homo sapiens
Source: Harmonizome dataset GO Biological Process Annotations 2015
Set type: biological process

Genes (154):
AARS1, ADAM8, ADNP, AGAP2, AGT, AKT1, ALKBH1, AMBRA1, ANGPT1, APOE, ATF4, ATP7A, AXL, BARHL1, BAX, BCL2, BCL2L1, BDNF, BIRC8, BRAF, BTBD10, BTG2, C5AR1, CACNA1A, CCL2,
CD34, CDK5, CEBPB, CHL1, CHMP4A, CHMP4B, CITED1, CLCF1, CLN3, CNTF, CNTFR, CORO1A, CPEB4, CRHR1, CRLF1, CSF3, CTNNB1, DLX1, DNAJC5, DRAXIN, ERBB3, F2R, FAIM2, FGF8, FOXB1,
FYN, GABRA5, GABRB2, GABRB3, GCLC, GCLM, GDF5, GDNF, GFRAL, GPI, GPRASP3, GRIK2, GRIN1, HIF1A, HIPK2, HMOX1, HRAS, HSP90AB1, HTRA2, HTT, IKBKG, IL13, IL6, ILK, ISL1,
ITSN1, JAK2, JUN, KDM2B, KIF14, KRAS, LGMN, LIG4, LRP1, LRRK2, MDK, MECP2, MEF2C, MSH2, MT3, NAIP, NDNF, NEFL, NES, NGF, NONO, NR4A2, NR4A3, NRAS, NRBP2,
NRP1, NTF3, NTF4, NTRK1, NTRK2, OXR1, PARK7, PIK3CA, PINK1, PM20D1, POU4F1, PPARA, PPARGC1A, PPT1, PRDX2, PRKCG, PRKCI, PRKN, PSEN1, PTK2B, RACK1, RASA1, REL, ROCK1, SCT,
SERPINF1, SET, SIRT1, SIX1, SIX4, SNCA, SNCB, SOD1, SOD2, SORL1, STAMBP, STAR, STXBP1, SYNGAP1, TFAP2A, TFAP2B, TFAP2D, TGFB3, TOX3, TP73, TRAF2, TYRO3, UBE2V2, UCN, UNC5B,
WFS1, XRCC2, XRCC4, ZPR1

Set: negative regulation of neuron death
Any process that stops, prevents or reduces the frequency, rate or extent of neuron death. (Gene Ontology, GO_1901215)
Link: http://amigo.geneontology.org/amigo/term/GO:1901215
